Compound: TANOMASTAT
Species: Homo sapiens
Database: Probes & Drugs

Targets (5):
- MMP1 (matrix metallopeptidase 1): biochemical pActivity 5.3
- MMP2 (matrix metallopeptidase 2): inhibitor; biochemical pActivity 8.0
- MMP13 (matrix metallopeptidase 13): biochemical pActivity 5.83
- MMP3 (matrix metallopeptidase 3): biochemical pActivity 6.87
- MMP9 (matrix metallopeptidase 9): biochemical pActivity 6.52
